Hic1 (hypermethylated in cancer 1)
Mus musculus, TFLink, small- and large-scale evidence

Targets (2):
Atoh1, Efna1
